Organism: Homo sapiens
Source: Enrichr library Rummagene signatures
Set type: gene sets mined from supplementary tables of open-access papers
Resource: https://rummagene.com/

Labelled up (49):
- AGR3 (anterior gradient 3, protein disulphide isomerase family member)
- ALDOB (aldolase, fructose-bisphosphate B)
- APCDD1 (APC down-regulated 1)
- APOA4 (apolipoprotein A4)
- APOB (apolipoprotein B)
- BCHE (butyrylcholinesterase)
- C1QTNF2 (C1q and TNF related 2)
- CAVIN4 (caveolae associated protein 4)
- CD200 (CD200 molecule)
- CHCHD10 (coiled-coil-helix-coiled-coil-helix domain containing 10)
- CLIC3 (CLIC family member 3)
- CMBL (carboxymethylenebutenolidase homolog)
- COL2A1 (collagen type II alpha 1 chain)
- CRYAB (crystallin alpha B)
- CTSK (cathepsin K)
- DCT (dopachrome tautomerase)
- DCX (doublecortin)
- DNER (delta/notch like EGF repeat containing)
- DOCK4 (dedicator of cytokinesis 4)
- DPYS (dihydropyrimidinase)
- EPB41 (erythrocyte membrane protein band 4.1)
- IGFBP1 (insulin like growth factor binding protein 1)
- KLK6 (kallikrein related peptidase 6)
- LRRC49 (leucine rich repeat containing 49)
- ME1 (malic enzyme 1)
- MIOX (myo-inositol oxygenase)
- MYOCD (myocardin)
- NPY (neuropeptide Y)
- PAX5 (paired box 5)
- PGF (placental growth factor)
- PLTP (phospholipid transfer protein)
- PPBP (pro-platelet basic protein)
- PRKAR2B (protein kinase cAMP-dependent type II regulatory subunit beta)
- PTX3 (pentraxin 3)
- PYGM (glycogen phosphorylase, muscle associated)
- REN (renin)
- RGS4 (regulator of G protein signaling 4)
- RTN1 (reticulon 1)
- SBK1 (SH3 domain binding kinase 1)
- SDR16C5 (short chain dehydrogenase/reductase family 16C member 5)
- SLC26A3 (solute carrier family 26 member 3)
- TFF2 (trefoil factor 2)
- TMEM163 (transmembrane protein 163)
- TSPAN8 (tetraspanin 8)
- TTR (transthyretin)
- TWIST2 (twist family bHLH transcription factor 2)
- UPK3B (uroplakin 3B)
- VCAM1 (vascular cell adhesion molecule 1)
- VTN (vitronectin)

Gene list: PMC4471824-mmc4.xlsx-Up-Downregulated Genes-Unnamed 1
Study: PMC4471824
